# positive regulation of mast cell degranulation

Organism: Homo sapiens
Source: Harmonizome dataset GO Biological Process Annotations 2023
Set type: biological process
Association: gene-biological process associations from curated gene annotations
Measurement: association by literature curation

Any process that activates or increases the frequency, rate or extent of mast cell degranulation. (Gene Ontology, GO_0043306)

Genes (9):
FGR, GAB2, IL4, PLA2G3, SNX4, SPHK2, SYK, VAMP7, VAMP8

Link: http://amigo.geneontology.org/amigo/term/GO_0043306
